Organism: Candida parapsilosis CDC317
Source: Gene Ontology annotations
Aspect: molecular function
Evidence codes: ISM sequence model

Genes annotated directly (2):
- tV(UAC)1: enables, ISM PMID:9023104
- tV(UAC)2mt: enables, ISM PMID:9023104

GO term: GUA codon-amino acid adaptor activity
A triplet codon-amino acid adaptor activity that recognizes a GUA codon.
Identifier: GO:0033451
Synonyms: GTA codon-amino acid adaptor activity
Parent terms: is a triplet codon-amino acid adaptor activity
